Organism: Mus musculus
Source: Rat Genome Database disease ontology annotations
Evidence codes: EXP inferred from experiment; IAGP association of genotype and phenotype; IDA direct assay; IEP expression pattern; IMP mutant phenotype; ISO sequence orthology

Genes annotated directly (290):
- Apoh (apolipoprotein H): ISO PMID:11302005
- Lep (leptin): IAGP PMID:22773754
- Ucp2: treatment, IDA PMID:22848482
- Ace: ISO from CTD PMID:10099885; ISO PMID:10862638; ISO from GAD PMID:15118671; 1 more | susceptibility, ISO PMID:8314010 | treatment, ISO PMID:23803175
- Hfe: ISO PMID:15347835
- Pecam1 (platelet/endothelial cell adhesion molecule 1): ISO PMID:15042541
- Tlr4: IMP PMID:22021706
- Bdnf: ISO PMID:20557422
- Serpine1: ISO PMID:10809802; ISO PMID:15322501; ISO from CTD PMID:18682491 | treatment, ISO PMID:26712211
- Plat: ISO PMID:16598198
- Pten: ISO PMID:16804083
- Ccl2: ISO from CTD PMID:16374426; ISO PMID:18031723; ISO PMID:19369290 | disease progression, ISO PMID:19097668; ISO PMID:19409809 | susceptibility, IAGP PMID:17968528
- Lta: ISO PMID:18575614
- H2-DMa: ISO PMID:35592524
- H2-DMb1: ISO PMID:35592524
- Epo: ISO PMID:18458324; ISO PMID:19356735; ISO PMID:19619913
- Keap1: ISO PMID:21439372
- Ager: IEP PMID:12651605; IMP PMID:12651605; ISO PMID:14747204; 2 more | susceptibility, ISO PMID:21533139 | treatment, IDA PMID:12651605; ISO PMID:21856399; ISO PMID:34018383
- Gatm (glycine amidinotransferase (L-arginine:glycine amidinotransferase)): ISO PMID:26364511
- Gfpt1: ISO PMID:9519709
- Fgf23: severity, ISO PMID:23967103
- Socs1: treatment, ISO PMID:31599432
- Errfi1: ISO PMID:10749885
- a: EXP from CTD PMID:37769864
- Fn1: IEP PMID:16301823; ISO from CTD PMID:24413998; ISO PMID:35592524 | treatment, ISO PMID:22736507
- Col6a3: ISO PMID:35592524
- Nos1: treatment, ISO PMID:10966937; ISO PMID:23548923
- Pdgfrb: ISO PMID:15067514
- Mapk1: ISO PMID:19923143
- Bmp7: ISO PMID:17437042
- Igfbp1: ISO PMID:16306374
- Clu (clusterin): treatment, ISO PMID:18949565
- Tnfaip1: ISO from CTD PMID:20665664
- Mmp12: ISO PMID:21277817
- Hgf: ISO PMID:16340242
- Slc2a1: ISO PMID:15745834; ISO PMID:26337659 | treatment, ISO PMID:22707888
- Capn10: ISO PMID:22012129
- Ntrk2: ISO PMID:20557422
- Sod2: ISO from ClinVar; ISO PMID:17192491; ISO from CTD PMID:24819633
- Tnfrsf11b (tumor necrosis factor receptor superfamily, member 11b (osteoprotegerin)): disease progression, ISO PMID:18719882 | treatment, ISO PMID:20727867
- Gsk3b (glycogen synthase kinase 3 beta): treatment, ISO PMID:26888388
- Cfl1: ISO PMID:24726496
- Pgf: disease progression, ISO PMID:21988672
- Fasl: ISO PMID:17851466
- Serpinf1 (serine (or cysteine) peptidase inhibitor, clade F, member 1): ISO PMID:15616035; ISO PMID:18523656 | treatment, ISO PMID:23884140
- Ccn2: ISO PMID:19065061; ISO PMID:19895808 | treatment, ISO PMID:34018383
- Igf1: ISO PMID:10444029; ISO PMID:17194636
- Xylt1: ISO PMID:17003309
- Hspa1a: ISO PMID:18518860
- Hdac5: IEP PMID:24717296; ISO PMID:24717296
- Cxcl10: ISO PMID:17425653; ISO PMID:19073786
- Hspa5: ISO PMID:19301230
- Gstt1: disease progression, ISO PMID:15927971
- Il1rn: susceptibility, ISO PMID:16174285
- Adipoq: ISO from CTD PMID:17942768; ISO PMID:21945031; ISO PMID:23260797 | disease progression, ISO PMID:17970779
- Ccne1: ISO PMID:17825795
- Mapk14: IEP PMID:19066844
- Actn1: ISO PMID:35592524
- Tgfbi: ISO PMID:12911551; ISO from CTD PMID:18682491
- Cat: IMP PMID:22315314; ISO PMID:20299359; ISO PMID:21525431; 1 more
- Mmp3: ISO PMID:9211353
- Grk4: ISO PMID:23196710
- Cacna1b: treatment, IMP PMID:27273361
- Cyp2j6: ISO PMID:21742052
- Col1a2: ISO PMID:35592524
- Apob: ISO PMID:19324028
- Ccr2: IMP PMID:17631861
- Alb: ISO from CTD PMID:16380483; ISO PMID:19246226; ISO PMID:19397971; 2 more
- Vtn: ISO PMID:11728964
- Ace2: IAGP PMID:18235039; ISO from CTD PMID:12623933; ISO PMID:19034303; 1 more
- Il1b: IDA PMID:22086159; ISO PMID:19769609
- Tcf7l2: ISO PMID:19506043
- Tnfsf10 (tumor necrosis factor (ligand) superfamily, member 10): ISO PMID:18287563
- Ep300: ISO PMID:19268536 | treatment, ISO PMID:19268536
- Lepr: ISO from CTD PMID:28130181
- Pon1: ISO PMID:19207863; ISO from CTD PMID:26884296 | susceptibility, ISO PMID:15270786
- Dcn: IAGP PMID:17884968; IEP PMID:16868749; ISO PMID:11259366; 1 more
- Elmo1: ISO from CTD PMID:17942768
- Flt1: ISO PMID:15610240
- Havcr1: ISO PMID:22015481; ISO PMID:22997966 | disease progression, ISO PMID:20980978
- Cndp2 (CNDP dipeptidase 2): ISO from CTD PMID:21573905
- Cndp1: ISO from CTD PMID:17942768; ISO PMID:21393041
- Irs2: ISO PMID:23617393
- C3: IEP PMID:19200691; ISO PMID:25662584
- Rela: ISO from CTD PMID:17900838
- Prmt1: treatment, ISO PMID:23159951
- Tnf (tumor necrosis factor): ISO PMID:12969138; ISO PMID:16141456; ISO PMID:16336586; 1 more
- Cyp2j9: ISO PMID:21742052
- Apoa2: ISO PMID:11126402; ISO PMID:9829487
- Ccr5: ISO PMID:17428349 | susceptibility, ISO PMID:12610055
- H2-M2: ISO PMID:35592524
- Cxcr2: treatment, IDA PMID:22791342
- Azin1: treatment, ISO PMID:26751697
- Epas1: treatment, ISO PMID:17914354; ISO PMID:17967803
- Xdh: treatment, IMP PMID:19458127; ISO PMID:22302365
- G6pdx: treatment, ISO PMID:21987533
- Lpl (lipoprotein lipase): susceptibility, ISO PMID:16813599
- Hspa1b: ISO PMID:18518860
- Fbxw13: ISO from CTD PMID:36073553
- Hspb1: ISO PMID:21931298
- Vwf: ISO PMID:35592524
- Kl: treatment, ISO PMID:24136780
- Postn: IEP PMID:22167593
- Uts2r: ISO PMID:15492948; ISO PMID:18796544
- Cd38: ISO PMID:19073639; ISO PMID:19300526
- Uba52: ISO PMID:17634209
- Itgb2: ISO PMID:35592524
- Tgfbr2: ISO from CTD PMID:15496156
- Apoa1: ISO PMID:9829487
- Nphs1: IEP PMID:21617141 | treatment, IEP PMID:24173355; IEP PMID:30862474; ISO PMID:17624267
- Gpx1: IEP PMID:17609286; ISO PMID:16249459 | treatment, ISO PMID:32592386
- Sod1: IEP PMID:19470681; ISO PMID:11522679; ISO PMID:17914031
- Cdkn1b: ISO PMID:15698433; ISO PMID:16805985
- Cubn: ISO PMID:17037740
- Casp8: treatment, ISO PMID:28456626; ISO PMID:29606028
- Vegfa: ISO PMID:15610240; ISO from CTD PMID:18630688
- Ptgds: susceptibility, IAGP PMID:15970590
- Nat2: ISO PMID:10591543
- Pparg: IMP PMID:18780770; ISO PMID:18388116; ISO from CTD PMID:28182703
- Nppa: ISO PMID:10381153; ISO PMID:10404802 | disease progression, ISO PMID:15111511
- Hnf4a: ISO PMID:18184923
- Gas6: ISO from CTD PMID:12644472; ISO PMID:15619028
- Becn1: ISO PMID:21866636
- Esr1: IEP PMID:15550505; ISO PMID:16464734; ISO PMID:18305958
- Grk6: treatment, ISO PMID:23196710
- Adrb3: ISO PMID:9867224
- Stat3: treatment, ISO PMID:22745068
- Has2: ISO PMID:18441392
- Uts2: ISO PMID:15492948; ISO PMID:18796544 | disease progression, ISO PMID:15476950
- Jak2: treatment, ISO PMID:22745068
- Trpc6: ISO PMID:29923767 | treatment, ISO PMID:22673147
- Srebf2: IDA PMID:16046298; IEP PMID:16046298; IEP PMID:16936198
- Sparc (secreted acidic cysteine rich glycoprotein): ISO PMID:8569083
- Gfpt2: susceptibility, ISO PMID:14764791
- Mfn2: ISO from CTD PMID:27997345 | treatment, ISO PMID:26123583; ISO PMID:27997345
- Hif1a: treatment, ISO PMID:17914354; ISO PMID:17967803
- Fabp2: ISO PMID:16249461
- Col1a1: ISO PMID:22903132
- Tlr2 (toll-like receptor 2): IMP PMID:21617141; ISO PMID:20628242 | treatment, ISO PMID:24739281
- Lmna: ISO PMID:16117820
- Edn1: ISO PMID:18346810
- Ccl5: ISO PMID:18326229 | susceptibility, ISO PMID:12610055
- Prkce: ISO from CTD PMID:20665664
- Igf2: ISO PMID:8764603; ISO PMID:9336345
- Grk3: treatment, ISO PMID:23196710
- Arg2: IMP PMID:21926276
- Kdm6a: IEP PMID:23508046
- Lcn2: ISO PMID:22015481; ISO PMID:22997966
- Mdk: ISO from CTD PMID:17607302
- Fto: ISO PMID:29410390 | susceptibility, ISO PMID:29154870; ISO PMID:34134115
- Icam1: IEP PMID:20447389; ISO PMID:18299691; ISO PMID:18505543; 1 more
- Cpb2: ISO PMID:12574207 | susceptibility, ISO PMID:22932273
- Ptgs2: ISO PMID:17112505; ISO PMID:21441310
- Cd40lg: ISO PMID:18756582
- Mir146: exacerbates, IMP PMID:26647423
- Il10 (interleukin 10): susceptibility, ISO PMID:19031431
- Trem1 (triggering receptor expressed on myeloid cells 1): ISO PMID:30478987 | treatment, ISO PMID:29331667; ISO PMID:30478987
- Pax2: ISO PMID:15149326
- Serpinb7: ISO PMID:16443768; ISO PMID:19690890
- Thbs1: IMP PMID:17878288
- Hdac2: IEP PMID:24717296; ISO PMID:24717296
- Itga2: severity, ISO PMID:8989742
- Ephx2 (epoxide hydrolase 2, cytoplasmic): IMP PMID:21832210
- Enpep (glutamyl aminopeptidase): ISO from CTD PMID:28468961
- Apoc1: ISO PMID:12753304
- Atp5f1b: treatment, ISO PMID:22591908
- Nppb: IMP PMID:16917760; ISO PMID:10404802
- Pth: ISO PMID:22777106
- Parp1: IMP PMID:20621183
- Cyba: ISO PMID:14747204
- Fbn1: IMP PMID:16380460 | onset, IMP PMID:16395273
- Prkcb: ISO PMID:12540629; ISO PMID:35592524
- Tgfb1: IEP PMID:19211686; ISO from CTD PMID:18682491 | treatment, ISO PMID:24074026
- Agtr2: ISO PMID:18565281
- Trp53: ISO PMID:17901943
- Tgif1: ISO PMID:15153551
- Timp2 (tissue inhibitor of metalloproteinase 2): ISO PMID:17491697
- F3 (coagulation factor III, tissue factor): ISO PMID:15004866
- Ren1: ISO PMID:15489960
- Fuca1 (fucosidase, alpha-L- 1, tissue): ISO PMID:8343614
- Smad6: ISO PMID:17437042
- Htr2a: ISO PMID:12213354; ISO PMID:18175064
- Casp9: treatment, ISO PMID:29606028; ISO PMID:30038056
- Axl: ISO from CTD PMID:12644472; ISO PMID:15619028
- F2: ISO PMID:14983223; ISO PMID:21574459 | disease progression, ISO PMID:21955218
- Cst3: ISO PMID:18946178; ISO PMID:19132849
- Dgkh: ISO from CTD PMID:20665664
- Agt: ISO PMID:10862638; ISO from GAD PMID:15118671; ISO from CTD PMID:17890855; 1 more | disease progression, ISO PMID:19014923
- Fgf2: ISO PMID:19279131
- Gipr: ISO PMID:19211686
- Spp1: ISO PMID:12032186
- Gsr: ISO PMID:23626958 | treatment, ISO PMID:24947049
- Bdkrb2: susceptibility, IAGP PMID:17596525
- Creb1: susceptibility, ISO PMID:15862029
- Crp: ISO PMID:22590912 | disease progression, ISO PMID:22885250
- Nos3: ISO from CTD PMID:20042665 | susceptibility, ISO PMID:10868974 | treatment, ISO PMID:29336891
- Cyp19a1: treatment, ISO PMID:22301628
- Selp: ISO PMID:18471420 | severity, ISO PMID:18026823
- Mir145a: ISO from CTD PMID:24223694
- Pdgfa: ISO PMID:12808179
- Csf1r: ISO PMID:32141565 | disease progression, IMP PMID:19466391
- Casp3: ISO PMID:19601660 | treatment, ISO PMID:28456626; ISO PMID:29606028
- Eng: ISO PMID:19395281
- Vcam1: ISO PMID:20138682; ISO PMID:23303408
- Klk1: ISO from CTD PMID:19516248
- Ndufs3: ISO PMID:22903132 | treatment, ISO PMID:22591908
- Fgf21: ISO PMID:25625802
- Prss2: ISO PMID:18428024
- Nfe2l2: ISO from CTD PMID:20103708; ISO PMID:21439372 | treatment, ISO PMID:23064900
- Rbp4 (retinol binding protein 4, plasma): disease progression, ISO PMID:17568782
- Mmp2: ameliorates, ISO PMID:37643020 | treatment, ISO PMID:23384615
- Casp12: ISO PMID:19301230
- Igf1r: ISO PMID:19008912
- Rhoa: ISO PMID:35592524
- Trpc1: ISO PMID:18184923
- Ednra: ISO PMID:21191784
- Hc (hemolytic complement): ISO PMID:25662584
- Adora1: ISO PMID:19552053
- Cav1: ISO PMID:35592524
- Pros1 (protein S (alpha)): ISO PMID:29511111 | severity, IMP PMID:29511111 | treatment, ISO PMID:29511111
- Ghr: IMP PMID:10541297; ISO PMID:10990443; ISO PMID:15066219 | susceptibility, IAGP PMID:10614635
- Casp7: treatment, ISO PMID:28456626
- Agtr1a: ISO PMID:12172324; ISO PMID:12476891
- Cd36: ISO PMID:15737001
- Lnpep: ISO PMID:1789335
- Apoc3: ISO PMID:16813599
- Mir21a: ISO PMID:30847937
- Ctla4: ISO PMID:18026823
- Trip10: treatment, ISO PMID:26097534
- Kdr: ISO from CTD PMID:18630688
- Cyp11b2: susceptibility, ISO PMID:16672053
- Hmox1: treatment, ISO PMID:21849637
- Ccl20: ISO PMID:17664181
- Adra2b: ISO PMID:15660746
- Mmp9: ISO PMID:11576356 | treatment, ISO PMID:23384615
- H2-Ea: ISO PMID:35592524
- Il6: ISO PMID:18716362; ISO PMID:19052104 | susceptibility, ISO PMID:19542902
- Trf: ISO PMID:23468095
- Klkb1: disease progression, ISO PMID:12716755
- Kng1: ISO PMID:17065357
- Akr1b1 (aldo-keto reductase family 1 member B): ISO PMID:9215310 | susceptibility, ISO PMID:9000706
- Mtrr: ISO PMID:18774994
- Aqp2: ISO PMID:12218327
- Kcnn4: ameliorates, IMP PMID:24733189; IMP PMID:29425253
- Sod3: IEP PMID:19470681
- Mllt3: treatment, ISO PMID:23077601
- Grk2: treatment, ISO PMID:23196710
- Aoc3 (amine oxidase, copper containing 3): ISO from CTD PMID:14977883
- Nqo1: treatment, ISO PMID:21457706
- Lamb2: ISO PMID:19864299
- Retn: ISO PMID:21425555
- Col4a1: IEP PMID:17582205; IEP PMID:19466391; ISO from CTD PMID:18682491
- Yy1: ISO from CTD PMID:35445903
- Pon2: ISO PMID:11206400; ISO PMID:11918623
- Hsd11b1: susceptibility, ISO PMID:32453474
- Hdac4: IEP PMID:24717296; ISO PMID:24717296 | treatment, ISO PMID:24717296
- Bglap: ISO PMID:9347246
- Acvr1: ISO PMID:11675415
- Ins2: ISO from CTD PMID:2143390 | resistance, ISO PMID:22068113
- Ppargc1a: ISO PMID:19900151; ISO PMID:21784897
- Hspa8: ISO PMID:17330940
- Nfatc1 (nuclear factor of activated T cells, cytoplasmic, calcineurin dependent 1): ISO PMID:26481166
- Apoe: IMP PMID:22859852 | susceptibility, ISO PMID:21127830
- Tnfrsf1a: ISO PMID:19073786; ISO PMID:22042131
- Enpp1: ISO PMID:19506043
- Prss1: ISO PMID:18428024
- Cdkn1a: ISO from CTD PMID:27652271
- Pdgfra (platelet derived growth factor receptor, alpha polypeptide): ISO PMID:35592524
- Fas: ISO PMID:12861046; ISO PMID:17851466; ISO PMID:18287563
- Fmod: IEP PMID:16868749; ISO PMID:11259366
- Tinag (tubulointerstitial nephritis antigen): ISO from CTD PMID:19634143
- Egf (epidermal growth factor): ISO PMID:17475821
- Vdac1: ISO from CTD PMID:19634143
- Mtor: IMP PMID:21606597; ISO PMID:23827786 | susceptibility, ISO PMID:28536139
- Mthfr: susceptibility, ISO PMID:14737040
- Glo1: ISO PMID:21738003
- Ctsd: ISO from CTD PMID:28468961
- Nox4: ISO PMID:16135519; ISO PMID:17511984
- Alpk1: ISO from CTD PMID:27542954
- Plau: ISO PMID:15322501
- Txnip: ISO from CTD PMID:17582205
- Ifng: IEP PMID:22286547
- Srebf1: IAGP PMID:17961514; IEP PMID:16046298; IEP PMID:16936198; 2 more
- Dkk1: ISO PMID:20019166
- Ahsg: ISO PMID:15698447
- Vdac2: ISO from CTD PMID:19634143
- Pdgfb: ISO PMID:15067514
- Tnfrsf1b: ISO PMID:16408124; ISO PMID:19073786 | onset, ISO PMID:22266664
- Gpx3: ISO PMID:17269729 | treatment, ISO PMID:32592386
- Ccl11: ISO PMID:21113841

Shown not to apply (15):
- Ace : no association, ISO PMID:11938025; ISO PMID:7729604
- Ace2 : no association, ISO PMID:18235039
- Adipoq : no association, ISO PMID:23260797
- Agt : no association, ISO PMID:11938025
- Apoe : no association, ISO PMID:11495633
- Ccr2 : no association, ISO PMID:11756347
- Glo1 : no association, ISO PMID:21738003
- Gstm1 (glutathione S-transferase, mu 1): no association, ISO PMID:19752172
- Gstt1 : no association, ISO PMID:19752172
- Il1rn : no association, ISO PMID:17286233
- Mthfr : no association, ISO PMID:18280442
- Nos3 : no association, ISO PMID:10741691
- Nppa : no association, ISO PMID:9681733
- Pon1 : no association, ISO PMID:24100645
- Ucp1 (uncoupling protein 1 (mitochondrial, proton carrier)): no association, ISO PMID:15120704

Disease: Diabetic Nephropathies
KIDNEY injuries associated with diabetes mellitus and affecting KIDNEY GLOMERULUS; ARTERIOLES; KIDNEY TUBULES; and the interstitium. Clinical signs include persistent PROTEINURIA, from microalbuminuria progressing to ALBUMINURIA of greater than 300 mg/24 h, leading to reduced GLOMERULAR FILTRATION RATE and END-STAGE RENAL DISEASE.
Identifier: DOID:9002165
Synonyms: diabetic glomerulosclerosis; Diabetic Kidney Disease; Diabetic Kidney Diseases; Diabetic Nephropathy; Intracapillary Glomerulosclerosis; Kimmelstiel Wilson disease
Parent terms: is a kidney disease; is a Diabetes Complications
